Organism: Homo sapiens
Source: Enrichr library GO Biological Process 2026
Set type: genes annotated to a Gene Ontology biological process
Resource: http://www.geneontology.org/

Genes (21):
SEC14L1, SRC, SLC19A1, RNF39, ITCH, NOP53, SLC15A2, BTK, TARBP2, MAP3K7, BIRC3, XIAP, SLC15A4, ZDHHC9, TSPAN6, TAB1, PIKFYVE, TAX1BP1, FCRL3, MARCHF5, BIRC2

Gene set: Regulation of Cytoplasmic Pattern Recognition Receptor Signaling Pathway (GO:0039531)
